Diamond-Blackfan anemia 15 with mandibulofacial dysostosis
Mus musculus, Alliance of Genome Resources disease annotations

A Diamond-Blackfan anemia characterized by Diamond-Blackfan anemia and mandibulofacial dysostosis (micrognathia, downslanting palpebral fissures, submucosal cleft palate or bifid uvula, and malar hypoplasia) that has material basis in heterozygous mutation in the RPS28 gene on chromosome 19p13.2.

Identifier: DOID:0111894
Synonyms: DBA15; RPS28-RELATED CONDITION
Parent terms: is a autosomal dominant disease; is a Diamond-Blackfan anemia; is a Mandibulofacial Dysostosis
Evidence codes: IEA electronic annotation

Associated genes (1):
- Rps28 (ribosomal protein S28): implicated via orthology, IEA based on RPS28 (Hsa)
